Organism: Mus musculus
Source: MSigDB 2026.2.Mm, GO biological process

Members (178):
Vwc2, Atg5, Gsg1l, Gripap1, Stx4a, Shroom4, Eps8, Sacm1l, Olfm2, Lpar1, Usp46, Dlg3, Rap1a, Ophn1, Rnf220, Arhgap44, Map2k1, Gpc6, Ogt, Nptxr, Neto1, Dlg2, Nedd4l, Gphn, Epb41l3,
Hip1, C1ql2, Sirt2, Kif21b, Rdx, Rala, Kalrn, Grid2ip, Cacng4, Mmp9, Snx27, Nsg1, Syne1, Cacng3, Caly, Ap2a2, Nsg2, Prkcz, Vps35, Akap5, Nedd4, Rnf34, Cacng5, Porcn, Syt17,
Arc, Rapsn, Flot2, Gpc4, Erbin, Grip1, Adam22, Mdm2, Dag1, Gabarap, Cplx1, Snap47, Nbea, Rnf216, Numb, Traf6, Adam10, Ctnnd2, Olfm1, Cnih3, Ncdn, Frrs1l, Ctnnd1, C1ql3, Ghsr,
Iqsec3, Als2, Rab11fip5, Cacng7, Magi2, Rabep1, Gpsm2, Pacsin1, Zdhhc5, Gsk3b, Sh3glb2, Lrp1, Ap2a1, Myo6, Sst, Grid2, Clptm1, Nptx1, Synj1, Drd4, Rab11a, Ppp3r1, Syt3, Cntnap2, Neto2,
Vamp2, Hsp90aa1, Stx12, Dlg1, Grip2, Ap2b1, Itgb1, Erbb4, Vac14, Slc12a5, Slc9a6, Agap3, Drd3, Pick1, Tmub1, Camk2a, Hap1, Lhfpl4, Nptx2, Snx6, Inpp4a, Zdhhc2, Iqsec1, Mylk, Shisa6,
Ap2m1, Erbb2, Itgb3, Ap2s1, Kif2c, Prkci, Git1, Vamp4, Grid1, Stx3, Camk2g, Cblb, Cacng2, Ppfia1, Drd5, Lrrc7, Atad1, Gnai1, Cacna2d2, Tfrc, Rab8a, Nrxn3, Rapgef4, Efnb2, Tspan7,
Tmem108, Ywhae, Tamalin, Clstn1, Pdlim4, Eps15, Ap3m1, Mapk10, Hpca, Mib2, Dlg4, Epb41l1, Lgi1, Nrg1, Cpt1c, Vps26b, Pip5k1c, Hras, Scrib, Prkn, Exoc4, Igsf11, Rap2a, Iqsec2, Snap23,
Cacng8, Susd4, Tnik

Gene set: GOBP_REGULATION_OF_POSTSYNAPTIC_MEMBRANE_NEUROTRANSMITTER_RECEPTOR_LEVELS
regulation of postsynaptic membrane neurotransmitter receptor levels
Exact source: GO:0099072
